# MAP3K11

Organism: Homo sapiens
Source: Harmonizome dataset PhosphoSitePlus Substrates of Kinases
Set type: kinase
Association: substrate-kinase associations from low-throughput or high-throughput phosphoproteomics data
Measurement: association by data aggregation

mitogen-activated protein kinase kinase kinase 11. The protein encoded by this gene is a member of the serine/threonine kinase family. This kinase contains a SH3 domain and a leucine zipper-basic motif. This kinase preferentially activates MAPK8/JNK kinase, and functions as a positive regulator of JNK signaling pathway. This kinase can directly phosphorylate, and activates IkappaB kinase alpha and beta, and is found to be involved in the transcription activity of NF-kappaB mediated by Rho family GTPases and CDC42. [provided by RefSeq, Jul 2008] (NCBI Entrez Gene Database, 4296)

Genes (5):
PIN1, MAP2K3, PRKAA1, MAP3K11, MAP2K4

Link: http://www.ncbi.nlm.nih.gov/gene/4296
